Phenotype: abnormal cricoid cartilage morphology
Species: Mus musculus
Database: Mouse Genome Informatics, Mammalian Phenotype annotations of single-gene genotypes
Description: any structural anomaly of the most inferior of the laryngeal cartilages
Identifier: MP:0002258
Synonyms: abnormal cartilago cricoidea morphology
Parent terms: is a abnormal laryngeal cartilage morphology
Child terms with annotated genes: arytenoid and cricoid cartilage fusion (1); cricoid and tracheal cartilage fusion (1); small cricoid cartilage (5); absent cricoid cartilage (1)

Genes whose perturbation gives this phenotype (10):
- Aldh1a2 (aldehyde dehydrogenase family 1, subfamily A2): Aldh1a2<tm1Dll>/Aldh1a2<tm1Ipc> PMID:12563036
- Bmp7 (bone morphogenetic protein 7): Bmp7<tm1.2Dgra>/Bmp7<tm1.2Dgra> PMID:19127565
- Bmper (BMP-binding endothelial regulator): Bmper<tm2Ysas>/Bmper<tm2Ysas> PMID:17035289
- Foxc1 (forkhead box C1): Foxc1<ch>/Foxc1<ch>
- Hoxa3 (homeobox A3): Hoxa3<tm1Mrc>/Hoxa3<tm1Mrc> PMID:1673020
- Hoxa5 (homeobox A5): Hoxa5<tm1Rob>/Hoxa5<tm1Rob> PMID:9441679
- Rara (retinoic acid receptor, alpha): Rara<tm1Ipc>/Rara<tm1Ipc> PMID:9376317; Rara<tm1Ipc>/Rara<+> PMID:9376317
- Rarg (retinoic acid receptor, gamma): Rarg<tm4Ipc>/Rarg<tm4Ipc> PMID:9376317; Rarg<tm4Ipc>/Rarg<+> PMID:9376317; Rarg<tm1Ipc>/Rarg<tm1Ipc> PMID:9376317
- Rxra (retinoid X receptor alpha): Rxra<tm2Ipc>/Rxra<tm2Ipc> PMID:9376317
- Zic3 (zinc finger protein of the cerebellum 3): Zic3<tm1Jwb>/Zic3<tm1Jwb> PMID:17127413; Zic3<tm1Jwb>/Y PMID:17127413

Further genes annotated to more specific terms (5):
- Bmp5 (bone morphogenetic protein 5)
- Chrd (chordin)
- Fgfrl1 (fibroblast growth factor receptor-like 1)
- Rspo2 (R-spondin 2)
- Tbx1 (T-box 1)
